Organism: Homo sapiens
Source: Enrichr library Rummagene signatures
Set type: gene sets mined from supplementary tables of open-access papers
Resource: https://rummagene.com/

Labelled up (28):
ATP10B C3 CCL18 CCL3 CCL3L1 CCL3L3 CXCL1 CXCL2 CXCL3 CXCL5 CXCL6 DUOX2 DUOXA2 EGLN3 EGR1 FKBP5 LCN2 LRG1 NOS2 PDK4 REG1A REG1B SLC16A3 SLC17A9 SLC7A5
SOCS3 TFRC TREH

Gene list: PMC7061489-NIHMS1529571-supplement-1529571 Supp Tab2.xlsx-intestine DEGs up-Unnamed 1
Study: PMC7061489
